regulation of autophagy of mitochondrion
Rattus norvegicus, Gene Ontology annotations

Any process that modulates the frequency, rate or extent of mitochondrion degradation by an autophagic process.

Identifier: GO:1903146
Parent terms: is a regulation of autophagy
Regulates: regulates autophagy of mitochondrion
Child terms with annotated genes: regulation of mitophagy (45); negative regulation of autophagy of mitochondrion (11); positive regulation of autophagy of mitochondrion (28)
Aspect: biological process
Evidence codes: IEA electronic annotation

Genes annotated directly (1):
- Htra2 (HtrA serine peptidase 2): involved in, IEA

Further genes annotated to more specific terms (46):
- Bnip3 (BCL2 interacting protein 3)
- Cdc37 (cell division cycle 37, HSP90 cochaperone)
- Vdac1 (voltage-dependent anion channel 1)
- Mul1 (mitochondrial E3 ubiquitin protein ligase 1)
- Hdac6 (histone deacetylase 6)
- Fbxo7 (F-box protein 7)
- Eif2ak1 (eukaryotic translation initiation factor 2 alpha kinase 1)
- Htt (huntingtin)
- Camkk2 (calcium/calmodulin-dependent protein kinase kinase 2)
- Atg7 (autophagy related 7)
- Slc25a4 (solute carrier family 25 member 4)
- Bnip3l (BCL2 interacting protein 3 like)
- Stub1 (STIP1 homology and U-box containing protein 1)
- Rnf41 (ring finger protein 41)
- Dnm1l (dynamin 1-like)
- Gsk3a (glycogen synthase kinase 3 alpha)
- Ambra1 (autophagy and beclin 1 regulator 1)
- Tp53 (tumor protein p53)
- Fbxl4 (F-box and leucine-rich repeat protein 4)
- Irgm (immunity-related GTPase M)
- Slc25a5 (solute carrier family 25 member 5)
- Gdf1 (growth differentiation factor 1)
- Parl (presenilin associated, rhomboid-like)
- Tomm7 (translocase of outer mitochondrial membrane 7)
- Usp30 (ubiquitin specific peptidase 30)
- Vps13c (vacuolar protein sorting 13 homolog C)
- Adcy10 (adenylate cyclase 10)
- Vps13d (vacuolar protein sorting 13 homolog D)
- Prkn (parkin RBR E3 ubiquitin protein ligase)
- Huwe1 (HECT, UBA and WWE domain containing E3 ubiquitin protein ligase 1)
- Atp5if1 (ATP synthase inhibitory factor subunit 1)
- Cttn (cortactin)
- Tspo (translocator protein)
- Hk2 (hexokinase 2)
- Fbxw7 (F-box and WD repeat domain containing 7)
- Clec16a (C-type lectin domain containing 16A)
- Ube2a (ubiquitin-conjugating enzyme E2A)
- Cers1 (ceramide synthase 1)
- Nod2 (nucleotide-binding oligomerization domain containing 2)
- Pink1 (PTEN induced kinase 1)
- Srebf1 (sterol regulatory element binding transcription factor 1)
- Pptc7 (protein phosphatase targeting COQ7)
- Fkbp8 (FKBP prolyl isomerase 8)
- Dele1 (DAP3 binding cell death enhancer 1)
- Gba1 (glucosylceramidase beta 1)
- Tigar (TP53 induced glycolysis regulatory phosphatase)
